regulation of DNA strand elongation
Homo sapiens, Harmonizome dataset GO Biological Process Annotations 2023

Any process that modulates the rate, frequency or extent of DNA strand elongation. DNA strand elongation is the DNA metabolic process in which a DNA strand is synthesized by adding nucleotides to the 3' end of an existing DNA stand. (Gene Ontology, GO_0060382)

Link: http://amigo.geneontology.org/amigo/term/GO_0060382
Set type: biological process
Association: gene-biological process associations from curated gene annotations
Measurement: association by literature curation

Genes (17):
- ACTL6A (actin like 6A)
- ACTR5 (actin related protein 5)
- ACTR8 (actin related protein 8)
- INO80 (INO80 complex ATPase subunit)
- INO80B (INO80 complex subunit B)
- INO80C (INO80 complex subunit C)
- INO80D (INO80 complex subunit D)
- INO80E (INO80 complex subunit E)
- MCRS1 (microspherule protein 1)
- NFRKB (nuclear factor related to kappaB binding protein)
- NUCKS1 (nuclear casein kinase and cyclin dependent kinase substrate 1)
- POT1 (protection of telomeres 1)
- RUVBL1 (RuvB like AAA ATPase 1)
- RUVBL2 (RuvB like AAA ATPase 2)
- TFPT (TCF3 fusion partner)
- UCHL5 (ubiquitin C-terminal hydrolase L5)
- YY1 (YY1 transcription factor)
